Set: RMSYM
Species: Homo sapiens
Database: Harmonizome dataset DepMap CRISPR Gene Dependency
Description: Embryonal Rhabdomyosarcoma cell line (Cancer Dependency Map)
Link: https://depmap.org/portal/cell_line/ACH-002048
Set type: cell line
Association: gene-cell line associations by sensitivity of cell line to gene knockdown
Measurement: relative cell proliferation

Genes (457):
PITX2 LRRC10 DDHD2 MYF5 OPA3 ADAM9 PLPP5 SAXO6 HTRA4 FEZ1 LYZ ZNF703 EYA1 RNF5 PATE4 NF1 ADRB3 MB NF2 MYOD1 TACC1 TMEM150A PHF2 HTR6 THAP7
CREB5 CEP41 THRA PTPN9 TMEM234 FRA10AC1 HPCAL4 ZNF510 PABPC4 CPM POFUT2 DDX25 HDAC2 GMEB2 ATF6 TBX15 STAR PLAG1 CFAP92 IRS1 TRA2A INO80C RAMP1 ANO7 ZYG11A
KIRREL1 EIF4EBP1 UBXN10 MBD3 SOAT2 HEY1 FBP1 ARID3C C19orf67 TM4SF5 POMGNT1 RNF7 JUND VPS26B OR1I1 IGF2BP1 AP2B1 HYLS1 SLC9A9 GLI1 RASA4B MIA3 TRIM29 MUC21 CLPX
PRLH SCN4B UBAP1L ZC3HC1 CEP63 HEATR6 ARHGEF25 SFXN4 AZIN2 TXN2 GRK7 FAM149B1 GNLY DYNLT4 NABP2 PCDH9 AKR1A1 PHGR1 SPICE1 HTRA2 FAM167B STOML2 CHRNA6 SAR1A FAM114A2
CPD PSTPIP2 SLC22A7 MKLN1 DNAJB11 DNAAF5 C2orf42 QPCTL UCMA UQCC5 ZIC4 DPEP3 BEST3 SFTPB IL17RA KHDC4 FAM181B AKAP8 TGM1 MECR SPNS3 SEPTIN3 OXER1 MAP3K4 SEC23A
ZIC1 ADPRS COA4 SURF1 GADD45B TNR EGR2 SURF4 GJA9 C12orf56 ALKBH7 PFKM MEF2B THY1 ATP2C1 TMEM126A EPN3 CARD19 ELMOD3 WNT1 RAB3A CEP135 TNIP3 ATP7A TMEM54
LSM1 RAB25 SCUBE2 HDAC1 XPR1 NT5C1A FCHO2 SIRAL1 LAP3 DCST2 RRH MCRIP2 OSTM1 SHC3 FGFR1 DNAJC22 NBR1 FREM3 CLPP LRRC41 CNPY2 KRT5 POLE4 SPEG LRRC57
G3BP1 HSD17B3 CLDN6 URAD RTN4IP1 PBX4 NALF2 LRRC3C PDE11A CAMK2G CIP2A FGD2 PFDN4 TMEM145 PTCH2 LTB4R FAM186B TM2D2 MTO1 EGR4 CHAMP1 NOSIP TEDDM1 MUSTN1 RCN1
CTDSP2 RBM5 UCN PELI1 OXSM TFPI2 PPME1 ALKBH3 SAP25 APOA2 SPCS1 ZNF606 VSIG1 TFB1M TRIM54 PNPO CEP85L NDUFAF5 NINJ1 PAPPA2 UBE3D KAT6A KLHL27 ADAMTS20 RPUSD3
LDB3 THAP12 EBI3 LRRC3 PLIN3 CYP2S1 PPIAL4G OR51B6 FURIN SLC33A1 DSG3 CLN6 HTR1A PITPNB NECAB3 COQ3 TRABD2A S100A8 ATPAF2 ANKRD52 XRCC4 MTX1 XRCC1 ARMH1 STT3A
TMA7 DERL2 PLSCR2 COQ5 TMEM217 CLPB LIPT2 SCN3B PIH1D1 MAP7D1 HMG20B ZMAT4 KAT14 YIPF7 ERLIN2 TMEM270 FBP2 FHL3 ANP32B TMEM38B ILKAP COQ6 SCAF4 KDM4B MTIF3
KLHL15 SACK1C ZFYVE9 ZEB2 SLC30A7 ZNF628 ZNF22 RNASEH2A C8orf34 SETD5 PHC2 PCDH8 PGC CSF3R MIIP ZNF233 H2BC18 MAP3K12 LURAP1 TMED9 TXNDC9 NDUFB5 TP53AIP1 TIMMDC1 CCDC134
FAM8A1 KCNS1 ZNF503 WRAP73 ENPP7 TIGAR ATG12 TBC1D30 RUFY2 PM20D1 PATZ1 NDUFV2 CEP295 UBR2 NOD1 SCMH1 CALU NWD1 SFXN3 PKP2 CBX5 FUCA1 GALT NKX6-3 DSCC1
KIAA0513 MUTYH POGZ H6PD ANKRD39 RNASEH2C P2RX5 SLC14A2 DCAF8 TNIK ASPRV1 NFATC2IP SEC11A RAC3 DHX35 HCCS SH3GLB2 CKS2 UQCC2 RASA4 SREBF1 YME1L1 INS BRCA1 POLE3
PARL SPAG17 GRN DIO1 SPATA31E1 ANK1 HEXD ZC3H15 PSENEN ANG MIPEP MARCHF4 LYZL6 PITRM1 MORN4 ATP1B3 SLC4A1AP OR5K1 MLLT6 NPB NXNL1 GLRX3 CARS2 TMEM79 EMC6
CD101 NUSAP1 LATS2 CTSL MMGT1 CALCOCO1 TEDC1 GRM6 MRPS33 FANCM ARHGAP10 ATP5MGL ZNF41 DHX30 CMTR2 NDUFA1 FOXRED1 LGALS9C BSG DAPK1 GNG11 KIRREL3 BAZ1B SLC1A7 PHF23
SLC20A2 ACTG2 NGRN NDUFAF7 KL ACSL5 HSD17B12 ANXA9 RD3 FBXL2 NBEA CRYBB1 MBD6 PTDSS1 ING5 RFXANK GPRIN1 COA6 AASDHPPT S1PR4 HDC CREBBP EFNA3 MRPS9 RTN1
PRPS1L1 RCC2 COA3 NMB CNFN PDZK1IP1 COXFA4L2 PSMB11 ALG8 DOLPP1 GNG8 NUBPL PTPRR TMEM267 ZSWIM6 DDX28 ZG16B PSD2 CNOT12 LAMA4 ANGPTL8 LYRM7 HM13 TMEM144 HAO2
RMI2 S100B NFU1 IGF1R ZNF653 EMC8 LDB1
